Gene class: Cell line expression cluster 65: Non-specific - Unknown function
Species: Homo sapiens
Database: Human Protein Atlas

Genes (103):
ECEL1 TBX1 TRAV39 TRAJ48 ZBTB20 DLK1 FIGN HS6ST2 BNC2 TRAJ56 TRAJ35 OLIG3 NKX2-8 PAX1 PDE4B SPDYE18 SERPINB12 SLC30A8 SPINK5 VARS2 PRKACB TSPAN19 DLGAP1 TRAJ53 EGR3
KRTAP19-8 MED12L ABCA4 BCOR HORMAD2 OR5AK2 TRAJ49 KLHL31 NPVF HHAT PJA1 KRT71 SLC9C1 ASB4 HOXC11 SLC25A48 PRR35 MAML3 TRAV38-2DV8 ZNF423 SMARCD3 SLC25A21 SPINK13 TRAV38-1 OOSP2
TRAJ58 SPAG6 SAMD13 ALX4 OR5AK3P STK33 GBP7 DLX4 NCKAP5 NUDT12 CDKAL1 LRRC55 SCN4B OR5G3 MPPED1 KRTAP11-1 AQP1 SSX2IP MSGN1 P2RY12 DNASE2B NPAS3 TRAJ59 TRAJ41 TRAV40
PRSS56 GAREM2 TMCO5A AC011043.1 TRAJ54 DLEC1 TMEM26 OR14C36 HOXC12 TRAJ61 NRXN1 ZNF219 TRAJ52 THRA TPH2 WDR25 SLC4A10 THSD4 CASKIN1 FTMT USP26 OR2M7 EDN3 TRHDE ATOH8
P2RX3 TRAJ43 NUTM1
